# Digestive congenital anomalies

Organism: Homo sapiens
Source: Enrichr library PheWeb 2019
Set type: genes mapped to variants associated with a trait
Resource: http://pheweb.sph.umich.edu/

Genes (11):
PRICKLE2, CACNA2D3, CHST2, PRRX1, CPEB2, PHETA1, EPHA5, KCNE3, RNF6, ELMO1, RALBP1
